Kinase: SRPK1 (SRSF protein kinase 1)
Species: Homo sapiens
Database: KEA3, HIPPIE library
Content: binding partners from HIPPIE

Interacting proteins (281):
ABCF1, ACIN1, ADI1, ADPRH, AHCYL1, AHSA1, ALKBH3, ALYREF, AMMECR1L, APEX1, API5, APMAP, APP, ARGLU1, ARHGAP12, ARHGAP26, ARK2N, ARL6IP4, ASAH1, ASXL1, AURKA, AURKC, BARD1, BCAR1, BCLAF1,
BMP4, C11orf52, C11orf87, C16orf78, C1orf35, C9orf72, CAB39L, CACNB1, CAMK2D, CAND1, CBX5, CDC42EP3, CDC42EP4, CDK7, CDKL3, CEP135, CEP19, CHD4, CHEK2, CHERP, CHTOP, CHUK, CIAO1, CIMAP1D, CLIC5,
CLK1, CLK4, COPS5, COX15, CSAG1, CUL3, DAW1, DDX21, DDX47, DDX5, DGCR8, DHX8, DHX9, DROSHA, DUS1L, DUSP6, ECM1, EFTUD2, EIF3M, EIF4A3, ELAVL1, EMILIN1, EPB41L4A, EPHA3, ERBB2,
ESR1, ESR2, ESRRG, EWSR1, FAM124A, FAM76B, FBXO15, FERMT1, FGF1, FGF12, FGF8, FHL1, FKBP3, FLOT1, FLT1, FOS, FUS, GABARAP, GABARAPL1, GNPTG, GRK5, GSK3A, HBS1L, HDGF, HECW2,
HERC2, HIRIP3, HMGN3, HNRNPA1, HNRNPC, HNRNPM, HSP90AA1, HSP90AB1, IFI16, IFIT5, IKBKG, ILF3, INO80B, IQGAP1, JUN, KCNAB1, KCNN2, KPTN, KRAS, KRR1, LAMC1, LARP1, LARP7, LBR, LCE3D,
LIMK1, LRRK2, LUC7L, LUC7L2, LUC7L3, LYAR, MACROH2A1, MAGEB1, MAGOH, MAOB, MAP1LC3A, MAP2K1, MAP2K3, MAPK12, MAPK14, MAPKAPK5, MBNL3, MBP, METTL14, MKI67, MKNK2, MRPL43, MRPS11, NAT10, NCK2,
NEK4, NELFE, NKAP, NOP16, NOP2, NOVA1, NSG1, NSMCE4A, NSRP1, NTRK1, NUCLEOLIN, NUDT21, NXT2, OCEL1, OR6B3, P2RX6, PABPC1, PAK4, PAXIP1, PCBP1, PDGFRA, PDPK1, PELI1, PELI2, PEX19,
PFN1, PHF7, PIH1D1, PNN, POLR2E, PPIA, PPIG, PPIL1, PPM1G, PRM1, PRMT2IP, PRPF38A, PSMA7, PTK2, PYM1, RBM23, RBM27, RBM39, RBM4, RBM8A, RBMS2, RIMS4, RNPS1, RPL37, RPS14,
RPS6KB2, RSRC1, RSRC2, SAFB, SAFB2, SANBR, SART1, SEC23B, SERF1A, SERPINB10, SETD3, SF1, SF3A3, SFMBT1, SIRT7, SLAIN2, SLC4A1AP, SMARCB1, SNRNP70, SNRPD3, SON, SPANXN4, SPATS2, SREK1, SRPK1,
SRPK2, SRPK3, SRRM1, SRRM2, SRSF1, SRSF10, SRSF12, SRSF2, SRSF3, SRSF6, SRSF7, SRSF8, SSRP1, STAU1, STK26, SUDS3, SUMO2, TAAR8, TAF1B, TARDBP, TCEAL2, TENT5D, TEX56P, TFEB, TGFB1,
THRAP3, TJP2, TNFRSF10C, TOP2A, TP53, TRA2B, TRIM25, TRIM65, TRIP4, TULP2, U2AF1, U2AF2, UBD, UBE2E2, USP39, VANGL1, VDR, WDR1, WDR55, WWOX, YAF2, YPEL2, YPEL3, YWHAB, YWHAG,
ZBTB38, ZMYND11, ZNF444, ZNF514, ZRANB2, ZRSR2
